ADAMTS3 (Homo sapiens): relations recorded in curated interaction databases

ADAMTS3 interacts with HSP90B1 (IntAct/BioGRID) [PMID 30021884]; UBQLN2 (IntAct/BioGRID) [PMID 32296183]; VIRMA (BioGRID) [PMID 29507755].